Organism: Homo sapiens
Source: miEAA, miRTarBase mature

microRNAs (7):
- hsa-miR-10a-5p
- hsa-miR-16-5p
- hsa-miR-103a-3p
- hsa-miR-92b-3p
- hsa-miR-15b-5p
- hsa-miR-32-5p
- hsa-miR-92a-3p

microRNA set: SYNJ1
